Primary Progressive Nonfluent Aphasia
Homo sapiens, Harmonizome dataset DisGeNET Gene-Disease Associations

Link: https://www.disgenet.org/browser/0/1/0/C0751706
Set type: disease
Association: gene-disease associations curated from genetic association studies
Measurement: genetic association by data aggregation from genome-wide association and other genetic association studies

Genes (21):
ARHGAP35, FUS, TREM2, ATXN2, PSEN1, IGFALS, HTT, CHMP2B, TMEM106B, TBK1, MAPT, LPA, GRN, SOD1, C9orf72, APOE, SERPINA1, TOMM40, ATXN1, VCP, TARDBP
